GO term: double-stranded methylated DNA binding
Species: Escherichia coli K-12
Database: Gene Ontology annotations
Description: Binding to double-stranded methylated DNA. Methylation of cytosine or adenine in DNA is an important mechanism for establishing stable heritable epigenetic marks.
Identifier: GO:0010385
Parent terms: is a double-stranded DNA binding
Aspect: molecular function
Evidence codes: IDA direct assay

Genes annotated directly (2):
- mcrB (5-methylcytosine-specific restriction enzyme subunit McrB;mcrB-S): enables, IDA PMID:7781618
- seqA (negative modulator of initiation of replication): enables, IDA PMID:7553853
